# PMC10943956__F2

Organism: Homo sapiens
Source: Harmonizome dataset PFOCR Pathway Figure Associations 2024
Set type: pathway
Association: protein-pathway associations extracted from figures in published literature
Measurement: association by literature curation

SASP regulation of aging intervertebral disc cells converges on the p53/p21 and p16/Rb pathways (Pathway Figure Optical Character Recognition, )

Genes (8):
- PTEN (phosphatase and tensin homolog)
- TSC2 (TSC complex subunit 2)
- H2AX (H2A.X variant histone)
- SSB (small RNA binding exonuclease protection factor La)
- TSC1 (TSC complex subunit 1)
- ATM (ATM serine/threonine kinase)
- CGAS (cyclic GMP-AMP synthase)
- TBK1 (TANK binding kinase 1)

Study: PMC10943956
Link: https://pfocr.wikipathways.org/figures/PMC10943956__F2.html
